Organism: Saccharomyces cerevisiae S288C
Source: Saccharomyces Genome Database phenotype annotations

Genes whose perturbation gives this phenotype (1):
- BAP2 (branched-chain amino acid permease BAP2): null, classical genetics PMID:7495881

Phenotype: nutrient uptake: decreased (isoleucine)
Parent terms: is a nutrient uptake: decreased
